hyperekplexia 4
Saccharomyces cerevisiae S288C, Alliance of Genome Resources disease annotations

A hyperekplexia that is characterized by extreme hypertonia, stiff and rigid appearance and that has material basis in homozygous mutation in the ATAD1 gene on chromosome 10q23.

Identifier: DOID:0080581
Synonyms: ATAD1-related condition; HKPX4
Parent terms: is a autosomal recessive disease; is a hyperekplexia
Evidence codes: IEA electronic annotation

Associated genes (1):
- MSP1 (protein-degrading AAA family ATPase MSP1): implicated via orthology, IEA based on ATAD1 (Hsa)
